GO term: pseudouridine synthase activity
Species: Danio rerio
Database: Gene Ontology annotations
Description: Catalysis of the reaction: a uridine in RNA = a pseudouridine in RNA. Conversion of uridine in an RNA molecule to pseudouridine by rotation of the C1'-N-1 glycosidic bond of uridine in RNA to a C1'-C5.
Identifier: GO:0009982
Parent terms: is a intramolecular transferase activity
Child terms with annotated genes: tRNA pseudouridine synthase activity (6); rRNA pseudouridine synthase activity (1)
Aspect: molecular function
Evidence codes: IBA biological aspect of ancestor; IEA electronic annotation; ISS sequence or structural similarity

Genes annotated directly (3):
- pus1 (pseudouridine synthase 1): enables, IEA
- pus7l (pseudouridine synthase 7 like): enables, IEA; ISS; IBA
- pusl1 (pseudouridine synthase like 1): enables, IEA

Genes annotated directly: enables, IEA; IBA (5):
rpusd4 trub2 rpusd2 rpusd1 dkc1
